Gene list: nci-h520 cell
Species: Homo sapiens
Database: Harmonizome dataset TISSUES Text-mining Tissue Protein Expression Evidence Scores
Description: Non-small cell lung cancer cell line. (BRENDA Tissue and Enzyme Source Ontology, BTO_0003014)
Set type: tissue
Association: protein-tissue associations from automated text-mining of biomedical literature
Measurement: association by text-mining

Genes (12):
RND3, APC, RPS6, CTNNB1, ANXA5, CARD17P, BCL2, CASP3, NOTCH1, CDH1, EGFR, ERBB2
